subnuclear spatial organization of silent mating-type cassette heterochromatin
Schizosaccharomyces pombe, Gene Ontology annotations

The localization of silent mating-type cassette heterochromatin at a specific location in the nucleus.

Identifier: GO:0140464
Synonyms: silent mating-type cassette heterochromatin spatial organization in the nucleus
Parent terms: is a chromosome attachment to the nuclear envelope
Aspect: biological process
Evidence codes: EXP inferred from experiment; IMP mutant phenotype

Genes annotated directly (2):
- amo1 (nuclear rim protein Amo1): involved in, EXP PMID:31883795
- lem2 (LEM domain nuclear inner membrane protein Heh1/Lem2): involved in, IMP PMID:26744419
